microRNA set: RPRM
Species: Homo sapiens
Database: miEAA, NPInter mature

microRNAs (14):
hsa-miR-138-2-3p, hsa-miR-148a-3p, hsa-miR-148b-3p, hsa-miR-18b-3p, hsa-miR-2115-3p, hsa-miR-3119, hsa-miR-519a-3p, hsa-miR-519b-3p, hsa-miR-519c-3p, hsa-miR-562, hsa-miR-646, hsa-miR-668-3p, hsa-miR-877-3p, hsa-miR-93-3p
